iModulon: PhoR iModulon
Species: Staphylococcus aureus USA300
Database: iModulonDB, dataset staph_precise165
Function: Misc. Metabolism
Category: regulatory
Method: independent component analysis of an RNA expression compendium
Expression variance explained: 0.24%

Member genes:
- yjbB (USA300HOU_RS00550): Na/Pi cotransporter [Inorganic ion transport and metabolism]
- phoU (USA300HOU_RS07050): phosphate transport system regulatory protein PhoU [Inorganic ion transport and metabolism]
- pstB (USA300HOU_RS07055): phosphate ABC transporter ATP-binding protein [Inorganic ion transport and metabolism]
- pstA (USA300HOU_RS07060): phosphate ABC transporter, permease protein PstA [Inorganic ion transport and metabolism]
- pstC (USA300HOU_RS07065): phosphate ABC transporter permease subunit PstC [Inorganic ion transport and metabolism]
- pstS (USA300HOU_RS07070): phosphate-binding protein [Inorganic ion transport and metabolism]
- USA300HOU_RS13740: hypothetical protein
- phoB (USA300HOU_RS14280): alkaline phosphatase [Inorganic ion transport and metabolism]
